microRNA set: histone H3R2 methyltransferase activity (GO:0070611)
Species: Homo sapiens
Database: miEAA, GO Annotations indirect mature

microRNAs (63):
- hsa-miR-5093
- hsa-miR-181a-5p
- hsa-miR-6883-5p
- hsa-miR-92a-3p
- hsa-miR-7112-5p
- hsa-miR-1909-3p
- hsa-miR-1249-5p
- hsa-miR-4700-3p
- hsa-miR-149-3p
- hsa-miR-4436a
- hsa-miR-6808-5p
- hsa-miR-497-5p
- hsa-miR-6742-5p
- hsa-miR-3919
- hsa-miR-6722-3p
- hsa-miR-6734-3p
- hsa-miR-6893-5p
- hsa-miR-940
- hsa-miR-611
- hsa-miR-6757-5p
- hsa-miR-195-5p
- hsa-miR-617
- hsa-miR-128-1-5p
- hsa-miR-5000-3p
- hsa-miR-6877-5p
- hsa-miR-15a-5p
- hsa-miR-1296-3p
- hsa-miR-6889-5p
- hsa-miR-1207-5p
- hsa-miR-4763-3p
- hsa-miR-6505-3p
- hsa-miR-27b-3p
- hsa-miR-16-5p
- hsa-miR-128-2-5p
- hsa-miR-223-3p
- hsa-let-7e-5p
- hsa-miR-1245b-5p
- hsa-miR-3688-3p
- hsa-miR-451b
- hsa-miR-3142
- hsa-miR-6785-5p
- hsa-miR-542-5p
- hsa-miR-181d-5p
- hsa-miR-194-3p
- hsa-miR-15b-5p
- hsa-miR-184
- hsa-miR-424-5p
- hsa-miR-3131
- hsa-miR-181b-5p
- hsa-miR-27a-3p
- hsa-miR-4283
- hsa-miR-6777-5p
- hsa-miR-4728-5p
- hsa-miR-1827
- hsa-miR-181c-5p
- hsa-miR-4330
- hsa-miR-6721-5p
- hsa-miR-4297
- hsa-miR-6797-5p
- hsa-miR-6838-5p
- hsa-miR-5581-5p
- hsa-miR-6895-5p
- hsa-miR-4756-3p
